# negative regulation of transforming growth factor beta receptor signaling pathway

Organism: Sus scrofa
Source: Gene Ontology annotations
Aspect: biological process
Evidence codes: IBA biological aspect of ancestor; IEA electronic annotation

Any process that stops, prevents, or reduces the frequency, rate or extent of any TGF-beta receptor signaling pathway.

Genes annotated directly (1):
- LDLRAD4 (low density lipoprotein receptor class A domain containing 4): involved in, IEA; IBA

Genes annotated directly: involved in, IEA (34):
ADAM17 ADAMTSL2 ASPN BAMBI CD109 CIDEA CILP EMILIN1 FBN1 FBN2 HTRA3 IL17RD INTS9 LOC100520248 NKX2-1 OVOL2 PMEPA1 PRDM16 SKOR2 SMAD6 SMAD7 SMURF2 SNX6 SPRED1 SPRED2
SPRY1 SPRY2 STRAP STUB1 USP15 WFIKKN1 WFIKKN2 ZBTB7A ZNF451

Genes annotated directly: involved in, IBA; IEA (5):
- BCL9L (BCL9 like)
- FAM89B (family with sequence similarity 89 member B)
- VASN (vasorin)
- SKI (SKI proto-oncogene)
- SKIL (SKI like proto-oncogene)

Identifier: GO:0030512
Synonyms: down regulation of transforming growth factor beta receptor signaling pathway; down-regulation of transforming growth factor beta receptor signaling pathway; downregulation of transforming growth factor beta receptor signaling pathway; negative regulation of TGF-beta receptor signaling pathway; negative regulation of TGFbeta receptor signaling pathway; negative regulation of transforming growth factor beta receptor signalling pathway
Parent terms: is a regulation of transforming growth factor beta receptor signaling pathway; is a negative regulation of transmembrane receptor protein serine/threonine kinase signaling pathway
Regulates: negatively regulates transforming growth factor beta receptor signaling pathway
